Organism: Homo sapiens
Source: DisGeNET, all sources
Class: Disease or Syndrome

Score below 0.1, mostly text-mined (10):
- CCR7 (C-C motif chemokine receptor 7)
- MECOM (MDS1 and EVI1 complex locus)
- FANCB (FA complementation group B)
- FLT3 (fms related receptor tyrosine kinase 3)
- SPN (sialophorin)
- RUNX1 (RUNX family transcription factor 1)
- CSF3 (colony stimulating factor 3)
- NPM1 (nucleophosmin 1)
- TNF (tumor necrosis factor)
- DERL1 (derlin 1)

Disease: Refractory anemia with excess blasts in transformation (clinical)
UMLS: C0280028
